GOBP_IMPORT_INTO_NUCLEUS
Mus musculus, MSigDB 2026.2.Mm, GO biological process

import into nucleus

Exact source: GO:0051170

Members (203):
1700009N14Rik Abra Adar Agap3 Agt Agtr2 Akap1 Akap5 Akirin2 Akt1 Angpt1 Apod Appl1 Appl2 Atf2 Bag3 Bcl3 Bmal1 Bmp4 Brca1 Cabp1 Cd36 Cdan1 Cdh1 Cdk1
Cdkn1a Cfl1 Chp1 Chp2 Cry2 Cwh43 Ddx5 Ddx56 Dmap1 Drd1 Dyrk1a E2f3 Ect2 Efcab7 Ei24 Eif4enif1 Elavl1 Ep300 Epm2a Fam170a Fam53a Fam53b Fam53c Fchsd1 Fermt1
Fgf9 Flna Gbp4 Gckr Gli3 Gm49336 Gper1 Gpn1 Gpn3 Hcls1 Hdac3 Heatr3 Hikeshi Hm629797 Hnf4a Hnrnpa1 Hsp90aa1 Hsp90ab1 Hspa12a Hspa8 Hyal2 Ifng Il33 Il6 Ing1
Insig1 Insig2 Ipo11 Ipo13 Ipo4 Ipo5 Ipo7 Ipo8 Ipo9 Jak2 Jup Kcnq2 Kcnq3 Kpna1 Kpna2 Kpna3 Kpna4 Kpna6 Kpna7 Kpnb1 Lep Lmna Lrrk2 Mapk1 Mapk14
Mavs Mbtps1 Mbtps2 Mdfic Med1 Mmp12 Nf1 Nfatc3 Nfkbia Nolc1 Nos3 Notch1 Npm1 Nr4a1 Nup107 Nup133 Nup153 Nup155 Nup160 Nup188 Nup214 Nup35 Nup50 Nup54 Nup62
Nup62cl Nup85 Nup88 Nup93 Nup98 Nutf2 Pck1 Phb2 Phip Pik3r1 Pik3r2 Pkia Pkig Pml Pola2 Pom121 Pom121l2 Ppp3ca Ppp3r1 Prickle1 Prkcd Prkcq Prkd1 Psen1 Ptgs2
Ptpn22 Ptpn5 Pttg1ip Pttg1ip2 Rab23 Ran Ranbp2 Ranbp6 Rasl2-9 Rbm22 Rpain Sec13 Shh Sirt6 Six2 Six3 Smo Snupn Spg11 Sprn Sqstm1 Stat3 Stk3 Stk4 Sumo1
Syk Tardbp Tbk1 Tek Tert Tgfb1 Tgs1 Tmco6 Tnfrsf1a Tnpo1 Tnpo2 Tnpo3 Tpr Traf3ip2 Trim28 Trp53 Tsc2 Txnip Uaca Ube2i Ubr5 Ufm1 Xbp1 Ywhab Ywhae
Zc3h12a Zic1 Zpr1
